# abolished protein localization to vacuolar membrane

Organism: Schizosaccharomyces pombe
Source: PomBase single-locus phenotype annotations

A cell phenotype observed in the vegetative growth phase of the life cycle in which the localization of a protein to the vacuolar membrane is abolished.

Genes whose perturbation gives this phenotype (15):
- cki2 (serine/threonine protein kinase (CK1 family) Cki2): cki2-1-429 (partial_amino_acid_deletion, Not assayed or wild type, microscopy) PMID:29742018
- gtr1 (Gtr1/RagA G protein Gtr1): gtr1delta (deletion, microscopy) PMID:29199950
- gtr2 (RagC/D GTPase Gtr2): gtr2delta (deletion, microscopy) PMID:29199950
- hfl1 (transporter Hfl1): hfl1delta386-409 (partial_amino_acid_deletion, Not assayed or wild type, microscopy) PMID:30451685; hfl1delta (deletion, microscopy) PMID:30451685; hfl1-1-317 (partial_amino_acid_deletion, Not assayed or wild type, microscopy) PMID:30451685; 4 more
- iml1 (GATOR1-SEACIT GTPase activating complex subunit Iml1): iml1delta (deletion, microscopy) PMID:33534698
- lam1 (Ragulator-Rag complex subunit Lam1): lam1delta (deletion, microscopy) PMID:29199950; lam1-GCC-AAA (amino_acid_mutation, Not assayed or wild type, microscopy) PMID:29199950
- lam2 (guanyl-nucleotide exchange factor Lam2): lam2delta (deletion, microscopy) PMID:29199950
- lam3 (Ragulator complex subunit Lam3): lam3delta (deletion, microscopy) PMID:29199950
- lam4 (Ragulator-Rag complex subunit Lam4): lam4delta (deletion, microscopy) PMID:29199950
- pep12 (SNARE Pep12): pep12delta (deletion, microscopy) PMID:25378562
- pib2 (zf-FYVE type zinc finger protein and glutamine sensor Pib2): pib2deltaFYVE (partial_amino_acid_deletion, Not assayed or wild type, microscopy) PMID:39010328
- pik3 (phosphatidylinositol 3-kinase Pik3): pik3delta (deletion, microscopy) PMID:25378562; pik3delta (deletion, microscopy) PMID:17951524; pik3delta (deletion, microscopy) PMID:39010328
- sea3 (SEA complex subunit Sea3): sea3delta (deletion, microscopy) PMID:33534698
- shu1 (protein Shu1): shu1-C72A,C87A,C92A,C101A (amino_acid_mutation, Not assayed or wild type, microscopy) PMID:28193844
- vsl1 (SNARE protein Vam7): vsl1-F41A (amino_acid_mutation, Not assayed or wild type, microscopy) PMID:25378562

Identifier: FYPO:0004250
Synonyms: abolished protein localisation to vacuolar membrane; abolished protein localization in vacuolar membrane; abolished protein localization to vacuolar membrane during vegetative growth; abolished protein localization to vacuole membrane; protein localization to vacuolar membrane abolished
Parent terms: is a abnormal protein localization to vacuolar membrane
